mitochondrial DNA replication
Danio rerio, ZFIN single-gene phenotypes, by affected structure or process

The process in which new strands of DNA are synthesized in the mitochondrion.

Identifier: GO:0006264
Synonyms: mtDNA replication; replication of mitochondrial DNA
Parent terms: is a DNA-templated DNA replication; is a mitochondrial DNA metabolic process
Aspect: biological process

Genes whose perturbation gives this phenotype (1):
- polg (polymerase (DNA directed), gamma): (decreased occurrence) polg<muz119/muz119> (AB) ZDB-PUB-151101-7; (decreased occurrence) polg<muz120/muz120> (AB) ZDB-PUB-151101-7
